GO Molecular Function Annotations 2023
Organism: Homo sapiens
Source: Harmonizome
curated annotations of genes with molecular functions

NAD-dependent histone H3K18 deacetylase activity: SIRT6, SIRT7
  Catalysis of the reaction: histone H3 N6-acetyl-L-lysine (position 18) + H2O = histone H3 L-lysine (position 18) + acetate. This reaction requires the presence of NAD, and represents the removal of an acetyl group from lysine at position 18 of the histone H3 protein. (Gene Ontology, GO_0097372)
histone deacetylase inhibitor activity: SKI
  Stops, prevents or reduces the activity of histone deacetylase, which catalyzes of the removal of acetyl groups from histones, proteins complexed to DNA in chromatin and chromosomes. (Gene Ontology, GO_0046811)
betaine-aldehyde dehydrogenase activity: ALDH7A1
  Catalysis of the reaction: betaine aldehyde + NAD+ + H2O = betaine + NADH + H+. (Gene Ontology, GO_0008802)
G protein-coupled estrogen receptor activity: GPER1
retinol O-fatty-acyltransferase activity: AWAT2
  Catalysis of the reaction: acyl-CoA + retinol = CoA + retinyl ester. (Gene Ontology, GO_0050252)
purine nucleoside transmembrane transporter activity: SLC25A26, SLC28A2, SLC29A1, SLC29A2
  Catalysis of the transfer of a purine nucleoside, a purine base covalently bonded to a ribose or deoxyribose sugar, from one side of a membrane to the other. (Gene Ontology, GO_0015211)
DNA (6-4) photolyase activity: CRY1, CRY2
  Catalysis of the reaction: pyrimidine-pyrimidone (6-4) photoproduct (in DNA) = 2 pyrimidine residues (in DNA). Catalyzes the reactivation of ultraviolet-irradiated DNA. (Gene Ontology, GO_0003914)
short-chain-acyl-CoA dehydrogenase activity: ACADS, ACADSB
double-stranded DNA 3'-5' DNA exonuclease activity: APEX1, APEX2, TREX1
  Catalysis of the sequential cleavage of mononucleotides from a free 3' terminus of a double-stranded DNA molecule. (Gene Ontology, GO_0008311)
lysophosphatidic acid phosphatase activity: ACP3, ACP6, EPHX2, PLPPR1, PLPPR4, PLPP6
  Catalysis of the reaction: lysophosphatidic acid + H2O = phosphate + monoacylglycerol. (Gene Ontology, GO_0052642)
iodotyrosine deiodinase activity: IYD
G protein-coupled enkephalin receptor activity: OPRD1
  Combining with an enkephalin, and transmitting the signal across the membrane by activating an associated G-protein. A enkephalin is a pentapeptide (Tyr-Gly-Gly-Phe-Met or Tyr-Gly-Gly-Phe-Leu) involved in regulating nociception in the body. (Gene Ontology, GO_0038046)
sialic acid transmembrane transporter activity: SLC17A5
  Catalysis of the transfer of sialic acid from one side of the membrane to the other. (Gene Ontology, GO_0015136)
NAD-dependent histone H3K9 deacetylase activity: SIRT1, SIRT6
  Catalysis of the reaction: histone H3 N6-acetyl-L-lysine (position 9) + H2O = histone H3 L-lysine (position 9) + acetate. This reaction requires the presence of NAD, and represents the removal of an acetyl group from lysine at position 9 of the histone H3 protein. (Gene Ontology, GO_0046969)
G protein-coupled opioid receptor activity: NPBWR1, NPBWR2, OPRD1, OPRK1, OPRL1, OPRM1
  Combining with an opioid (any narcotic derived from or resembling opium), and transmitting the signal across the membrane by activating an associated G-protein. (Gene Ontology, GO_0004985)
rRNA cytidine N-acetyltransferase activity: NAT10
deaminated base DNA N-glycosylase activity: APEX1, SMUG1, TDG, UNG
  DNA N-glycosylase activity acting on deaminated bases. (Gene Ontology, GO_0097506)
single-stranded DNA 3'-5' DNA exonuclease activity: EXD2, EXO5, ISG20, MEIOB, POLE
  Catalysis of the sequential cleavage of mononucleotides from a free 3' terminus of a single-stranded DNA molecule. (Gene Ontology, GO_0008310)
L-threonine ammonia-lyase activity: SDS, SDSL
  Catalysis of the reaction: L-threonine = 2-oxobutanoate + NH3. (Gene Ontology, GO_0004794)
sphingolipid delta-4 desaturase activity: DEGS1, DEGS2
  Catalysis of the introduction of a trans double bond between C4 and C5 of the long chain base region of a sphingolipid. Sphingolipids are composed of a long chain base (LCB) amide-linked to a very long chain fatty acid. (Gene Ontology, GO_0042284)
3-phosphoinositide-dependent protein kinase activity: PDPK1
  Catalysis of the reaction: ATP + a protein = ADP + a phosphoprotein. This reaction requires the presence of a phosphatidylinositol-3-phosphate. (Gene Ontology, GO_0004676)
phosphatidylinositol-4-phosphate phosphatase activity: OCRL, SACM1L, SYNJ1
  Catalysis of the reaction: phosphatidylinositol-4-phosphate + H2O = phosphatidylinositol + orthophosphate. (Gene Ontology, GO_0043812)
nucleoside triphosphate adenylate kinase activity: AK4
  Catalysis of the reaction: nucleoside triphosphate + AMP = nucleoside diphosphate + ADP. (Gene Ontology, GO_0046899)
L-tyrosine aminotransferase activity: TAT
  Catalysis of the transfer of an amino group from L-tyrosine to an acceptor, usually a 2-oxo acid. (Gene Ontology, GO_0070547)
histone methyltransferase inhibitor activity: EZHIP
L-serine ammonia-lyase activity: SDS, SDSL, SRR
  Catalysis of the reaction: L-serine = pyruvate + NH3. (Gene Ontology, GO_0003941)
histone H2AK5 acetyltransferase activity: KAT5
phosphatidylinositol bisphosphate phosphatase activity: MTMR6, MTMR8
  Catalysis of the reaction: phosphatidylinositol bisphosphate + H2O = phosphatidylinositol phosphate + phosphate. (Gene Ontology, GO_0034593)
glutamate-5-semialdehyde dehydrogenase activity: ALDH18A1
  Catalysis of the reaction: L-glutamate 5-semialdehyde + NADP(+) + phosphate = L-glutamyl 5-phosphate + H(+) + NADPH. (Gene Ontology, GO_0004350)
calcium-dependent protein kinase regulator activity: CAMK2N1, CAMK2N2, CIB1
  Modulates the activity of a calcium-dependent protein kinase, an enzyme which phosphorylates a protein in a calcium-dependent manner. (Gene Ontology, GO_0010858)
